Organism: Mus musculus
Source: MSigDB 2026.2.Mm, GO cellular component

Members (13):
2700062C07Rik Nepro Pop1 Pop4 Pop5 Pop7 Rmrp Rpp14 Rpp25 Rpp25l Rpp30 Rpp38 Rpp40

Gene set: GOCC_RIBONUCLEASE_MRP_COMPLEX
ribonuclease MRP complex
Exact source: GO:0000172
